Organism: Homo sapiens
Source: Enrichr library Rummagene transcription factors
Set type: gene sets mined from supplementary tables of open-access papers
Resource: https://rummagene.com/

Genes (38):
CACNA1D, ETV6, BPIFA1, MEP1B, CDK5R2, UBE3C, BRD2, ATP2A3, CD164, SPIC, ETF1, PFN1, MTAP, CYP1B1, RFX4, ZNF638, LAMB2, RLF, SLC17A2, H2AX, RGSL1, UBE2T, ZPLD1, TOGARAM1, B4GALT5,
FBXL16, ZFP36L1, GLIS2, CD63, CSMD3, GABRB2, JUN, FAN1, PGAP6, NMNAT1, BCAP31, TK2, GFI1B

Gene set: PMC3470785-NIHMS377161-supplement-3.pdf-47-ZNF645 CBLL2
Study: PMC3470785
